microRNA set: positive regulation of cell killing (GO:0031343)
Species: Mus musculus
Database: miEAA, GO Annotations indirect mature

microRNAs (9):
- mmu-miR-30a-5p
- mmu-miR-30b-5p
- mmu-miR-30c-5p
- mmu-miR-30d-5p
- mmu-miR-30e-5p
- mmu-miR-344d-3p
- mmu-miR-344e-3p
- mmu-miR-384-5p
- mmu-miR-410-3p
